cnc (cap-n-collar)
Drosophila melanogaster, GTRD 18.06

Method: at least one ChIP-seq meta-cluster of the factor in the promoter, -1000 to +100 bp from the transcription start site

Bound genes (1306):
FBgn0036999, Jwa, CG8142, CG1965, CG13671, Jarid2, Sptz, hdm, pre-mod(mdg4)-X, CG14100, Ranbp21, Polr2H, goe, CG1607, Rbbp5, CG5611, Cyp6w1, CG6178, gfzf, CG8004, prtp, CG9705, Sox14, CG4593, CG13384,
MFS18, Sas-4, Irbp, CG12909, CG13599, sav, CG9147, Tmem63, imd, Deaf1, brat, MED6, MRP, Toll-7, caz, CG4199, scrib, Taf8, Doa, Ns2, CG4887, CG42564, Atf3, rdgC, mRpS24,
CG9360, Sgt, Ufsp1, AsnRS, CG2930, sac, DCP2, CG4022, conv, Daxx, mRpL24, ninaG, CG3165, Cdc16, CG13921, Cdk12, mRpL21, fray, pod1, Moe, Hmg-2, swa, Tmx3, Pdp, CG8360,
Hsp27, Tsp42Eq, CG9338, ND-ASHI, CG2608, THG, CG10802, lncRNA:CR44605, Mkk4, clu, AOX3, Sirt6, CG1602, CG3009, Blos3, mRpS6, CG11248, CSN5, Dad1, Ucp4A, snoRNA:Or-CD11b, CG43341, CG6962, Chro, CG10418,
CG31678, Dbp45A, CG7218, CG43389, GCS2beta, CG11122, lig, Dys, CG3792, lncRNA:CR44589, CG7632, AP-1sigma, Mcm5, Cnep1r2, CG15390, Dtwd2, Not10, CG31875, CG18259, CG8034, Mon1, tty, PlexA, tRNA:Tyr-GTA-1-8, Krn,
Nhe3, CG7988, Phyhd1, SerRS, Cftr, AP-2alpha, GstE3, asRNA:CR46145, CG7806, Nup37, CG5098, Ndfip, Mad, mRpL54, RpL35, CG42379, CG17726, wdb, CG8323, CG4860, mRpL37, Shc, mRpS14, cwo, Slik,
CG4686, Cht8, CG31122, Hr3, CG33722, aay, ntc, MED27, CG31922, eIF3m, X11L, Elys, asRNA:CR45136, mir-986, lncRNA:CR31044, CG3609, snoRNA:Me28S-G3255a, CG11309, Nnf1a, jigr1, Polr2J, IntS4, CG1227, CG1888, CG8132,
alpha-Est9, CG31729, Nop60B, NC2alpha, Hsc70-5, PIG-U, tyf, Sec61alpha, barc, CG32022, Sirt1, Pdk1, CG33331, Rab18, garz, CG17260, Mettl3, DCTN6-p27, l(3)72Dn, sofe, lncRNA:CR34335, CG2816, Rpn5, t-cup, KrT95D,
spoon, Rpn11, Charon, ND-24, Dci, E(z), CG8526, Rs1, CG42260, asRNA:CR44169, CG31368, RhoGEF4, CG9166, stil, Rpt5, Acat1, UBL3, rho-7, Hph, CG45086, Tsp42Er, CG12093, peng, CG11247, chif,
DnaJ-H, ND-51, Reph, CG42671, Fsn, CG32590, fng, CG10602, GILT2, 14-3-3zeta, Bgb, SmB, Jheh2, bcd, Sod2, APP-BP1, PolE4, Pop2, Uch-L5, CG7369, CHES-1-like, Argk1, Vps52, Tim9a, GNBP3,
Pal1, CG14352, CG9849, CG34213, Tusp, scaRNA:MeU5-C46, GstE6, CG1827, MCPH1, Als2, ZnT63C, lncRNA:CR44209, eIF6, PGAP3, CG42709, tRNA:Gln-TTG-2-1, lncRNA:CR44392, Trmt6, levy, CG8389, CG3919, RanGAP, CG7220, CG42380, Dp,
GCC185, CG10165, l(3)psg2, Svil, Tmem18, Best1, Pyroxd1, Ufc1, osp, CG10962, PAN3, pre-mod(mdg4)-E, Sf3a2, dsd, P5CDh1, rno, brm, CG30373, MED30, Prosalpha4, Mocs2B, Rab5, spri, Gmd, Uba1,
GluProRS, pre-mod(mdg4)-U, htk, Rab39, Invadolysin, TBC1d7, CG18622, CG15914, Rtnl1, MME1, mri, Rpn6, CG13390, CG5910, CG42232, FBgn0264816, pre-mod(mdg4)-W, Sgs1, Sgs5, Pih1D1, RpS27, Cyp6a2, mthl1, CG8298, CG1105,
eIF3c, CG7639, CG2698, RpL32, AnxB10, CG1407, Mnat9, CG2993, RpL34b, lncRNA:CR42549, Ttc19, Ide, RanBPM, Atet, PolA1, CG32576, Irbp18, CG12096, CG5096, pnut, Ptpmeg2, snoRNA:Me18S-A469, Dbct, Smn, CG2059,
CG8841, mus301, anchor, CG1792, grp, Ac13E, Cyp4d14, HemK2, snoRNA:Or-aca5, Zdhhc8, jar, CG8209, CG13887, CG7379, BCL7-like, Mettl2, CG42307, CG32512, Ak6, Ccz1, slmb, Arl5, bowl, Cbp20, JIL-1,
Tfb5, Arl1, Sec16, out, Rev1, CG13994, Hrd3, CG4968, CG9636, CG3744, Rpn2, CG18749, CHMP2B, hoe2, Tsp39D, r2d2, lncRNA:CR45444, CG8531, Dg, Reps, CG4036, Prosalpha3, PpD3, lncRNA:CR45324, Fbw5,
Phs, RecQ5, IleRS, mal, ND-AGGG, Pex11ab, CG5439, asRNA:CR44382, Ada3, Rrp6, Tlk, btn, Nadk1a, Hex-A, CG13901, Rcd5, hid, FBgn0261014, CG7029, Mic26-27, Ent2, Snapin, CG18549, faf, Grx1,
Stt3B, Nph, IntS10, sqh, CG17834, ND-SGDH, cag, Clp, Vps13D, ArgRS, CG13605, snoRNA:Psi28S-2562, CG7694, lncRNA:CR42794, asRNA:CR44031, Vps33B, CG18428, PIG-M, P5cr-2, CG6785, LpR1, cathD, CG11357, sw, Kat60,
Art1, rdx, CG18476, CG33116, mRpS10, CG42381, Alh, RanBP3, Ttc1, CG8036, IKKbeta, CG3032, kra, RpL34a, CR15345, larp, loj, CG7601, PNPase, tRNA:Leu-CAA-2-2, Cyp4p1, ebi, Ptp61F, Su(P), Syx5,
CG15118, sau, blw, FBgn0035987, brwl, lncRNA:CR44868, asRNA:CR44972, Muted, Rad51D, Treh, mtgo, Cp190, Prosbeta3, l(1)G0289, CG8097, Oatp30B, GstE13, Taf5, CG3902, phr6-4, Msp300, PGRP-LB, tRNA:Leu-TAA-2-1, CG12241, CG45089,
sut1, Hpf1, tweek, Helz, CG13101, Acn, fru, sni, CG2201, fbl, RpL28, CG10527, Faf2, Fbxl4, cactin, dgo, Ac78C, lama, CG4558, Xe7, Gp150, adp, CG15027, Tina-1, Usp10,
RhoGAP71E, ghi, CG5116, CG5793, aurA, CG7768, DUBAI, vers, POSH, CG8079, Reg-5, mTor, CG7453, Prosbeta5, mRpS17, Enoph, Eogt, CR42875, mrva, lncRNA:CR43626, Su(H), drn, Rrp42, SMC6, CG10343,
Caper, Atg18a, mRpL23, FBgn0259234, CG10467, CG43783, CG9215, CG5946, CG44286, CG31145, jagn, Cyp4d2, Wdr59, CG42361, Dpy-30L1, CG7183, shn, chb, CG7943, CG5335, CG4101, CG10068, CG33514, Dpit47, bbg,
Cyp4e2, dac, Tnpo-SR, CG15653, Uvrag, Lamtor3, lqf, CG7484, Rpn8, aru, cm, magu, mrn, CG34126, C1GalTA, SNRPG, SLIRP2, Rpp14a, PAPLA1, l(2)37Bb, CG16812, mus312, Aptx, CG43658, tRNA:His-GTG-1-3,
Msr-110, Boot, lncRNA:CR44620, RpS20, Coq3, Mtl, Ykt6, Rpn3, lili, osi, CG15387, Rpt3, par-6, CG17778, Gdi, scny, CG42699, CG33298, Cyp6d5, Slbp, mAcon1, Incenp, Act5C, CG30010, SecS,
CG13097, RnpS1, Fancm, CG42588, Bdp1, eIF1, CG8441, MagR, CG11089, Pkc98E, Syx4, hfw, IKKepsilon, CG34231, CG31635, CG6966, pre-mod(mdg4)-AE, Neb-cGP, Ndf, pre-mod(mdg4)-V, pdgy, CG8320, CG6928, zf30C, fkh,
Ssl1, CG16974, Strip, SkpA, MED17, Pdrg1, lncRNA:CR46015, Elp4, XNP, CG17996, CG12942, CG10747, Prosalpha5, Vps15, CG6565, CG13742, CG15111, Myo95E, CG42240, Vps50, Kmn2, eIF2Bbeta, E23, pre-mod(mdg4)-AB, Apc2,
CG7536, mRpL39, FBgn0259704, CR43727, CG12118, Ype, snoRNA:Irbp-a, Gs2, Not1, IntS11, Wdr24, Prp39, wdn, Vps36, CG7668, PIG-Q, lncRNA:CR44503, JMJD6, mura, Dus2, CG45544, CG7208, CG14968, CG12301, CG11857,
Usp5, Flo2, deltaCOP, CG32243, CG10077, Rme-8, CG32856, by, Gbs-70E, CG9399, Apoltp, Pld3, Uba2, pre-mod(mdg4)-C, Or9a, FBgn0259705, sgg, Efa6, CG12321, Unr, CG12325, Rab3GAP1, Galphaq, CG3740, CG46339,
NaPi-III, sp3, pre-mod(mdg4)-Y, Kank, CG4338, CG13016, Atg4b, Maf1, ND-MWFE, tin, mei-9, Edem2, Hr96, pths, Coq7, Dap160, CG5498, rumi, elav, CG32276, RapGAP1, dgt3, Prosalpha2, CG6454, CG7841,
CNBP, Rrp40, CG8067, Mppe, Pp4-19C, Hnf4, Ing5, dlp, CG9467, lncRNA:CR43148, CG5390, Naa15-16, CG33332, Polr1D, O-fut2, Rbp1, Hat1, Usp12-46, Mccc1, CG3597, Mvb12, CG13116, PIG-F, FBgn0265180, CG42488,
Npl4, lncRNA:CR31840, Rbsn-5, lncRNA:CR45459, TRAM, EloB, HmgZ, Grip71, CG8420, RnrS, Hdc, CG31381, Elp5, lncRNA:CR44938, CG32533, CG10958, msi, CG8578, Atg12, Uhg4, CG18094, Cht11, sm, Tango10, mRpS23,
CG6415, Gnmt, Herp, prage, l(2)gd1, stwl, CG7627, CG42324, Iru, FBgn0086031, RhoGDI, sol, CG11593, SLC5A11, CBP, sloth1, CG34117, CG43345, eIF4EHP, aralar1, Tip60, CG5290, CG6908, RhoBTB, CG5815,
mdy, qkr58E-3, Mal-A5, FBgn0036660, CG1677, Rab11, Cyt-b5, Xpc, Esyt2, Mocs2A, CG15784, Nup160, CG12316, pes, mrj, ArfGAP3, Mo25, snoRNA:291, Ufd1, Jheh1, Setx, CG14818, CG43346, PTPMT1, Hem,
CG10804, CG5254, CG12379, CG43074, Nubp2, tRNA:Val-TAC-1-1, PIG-A, CG11839, ACOX1, tRNA:His-GTG-1-2, CG3448, Sec6, ave, bigmax, Dpm2, spn-A, CG32115, CG31855, snoRNA:Psi28S-2949, frc, CG31523, uno, l(3)04053, CG8788, CG7246,
orb, Hibch, sloth2, Root, CG1824, Hsepi, NiPp1, CG14882, MBD-like, CCHa1-R, Slu7, cnc, Hmt4-20, CG5515, MFS10, CG7810, Mur2B, gb, FBgn0265193, ph-p, Trp1, CG5742, CG12016, CG10898, RpL26,
betaggt-I, Sam-S, Rbf2, Cds, CG2200, Vha68-1, Nubp1, CG8152, lncRNA:CR46006, CG14778, stg, ERR, Bem46, RhoGAP68F, mRpL41, CG31917, ASPP, CG15141, Keap1, Nlp, Nhe1, alt, SF2, Mms19, CG12343,
spas, Rpn10, CG5292, TAF1B, Ski6, Hmbs, CG1271, ver, CG4707, Wdr37, CG31808, SoYb, CG12075, kuk, Kap-alpha3, orb2, tRNA:Glu-CTC-3-1, PIG-C, chn, CG17574, l(2)k01209, ex, pad, kat80, Coa8,
CG32176, CG10383, CG31224, Fibp, CROT, CG12129, RpLP0-like, Clbn, CG3281, CG7006, EMC3, mRpL34, KdelR, MYPT-75D, Ogg1, Pi3K21B, CG12290, CG17111, Polr2F, TH1, Lk6, CG6511, CG7556, CG31789, shep,
kipf, lncRNA:CR45618, Gmppa, Bulli, EMC6, Fhos, CG3638, ced-6, lncRNA:CR45643, CG34150, SERCA, CG6707, pigs, lncRNA:CR45054, tRNA:Ala-TGC-1-1, CG8046, Atg7, dgrn, FBgn0035416, shop, CG1275, CG1662, ND-MNLL, Cyp310a1, gish,
Hs2st, Fur1, CG6330, bic, row, lncRNA:CR44149, E(spl)mdelta-HLH, lncRNA:CR45721, Miro, CG11109, Idh, hpo, CG8892, mei-41, tral, lncRNA:CR32660, CG5916, CIA30, CG5757, lncRNA:CR43126, CG5973, CG12877, CG5861, pont, Ctf4,
Amun, REPTOR, CG2865, bru2, lncRNA:CR45234, FBgn0001974, CG9436, elm, Sptr, lncRNA:CR45668, sea, Lap1, CG9641, rept, Art3, Rab30, CRAT, Sec20, Atat, Prosbeta1, CG46310, fliI, CG14314, Aldh-III, CG10274,
snoRNA:Psi18S-1295, CG5131, CG2186, mgr, CG8490, CG11151, Inx7, Liprin-beta, scat, Z600, sti, meigo, capu, CG31908, CG4743, tst, CG31807, CG7182, CG32452, CG43293, CG2211, dpa, mRpS2, CG5823, Hmu,
Prosalpha6, CG8419, CG1544, CG17896, InR, FBgn0265191, CG9667, Srp68, Aef1, Br140, Rpt6, CG5013, eEFSec, asRNA:CR44512, Nepl12, Best2, RpS3A, ds, sgll, bves, CenG1A, lncRNA:CR43287, Arp5, Bap60, CG1635,
CG31550, SAK, CG4408, Arf1, CG34195, CG1142, fok, slv, Stt3A, CG7656, RNaseZ, Eno, CG1943, Mrp4, St2, Gapdh2, Drep4, CG9498, CG31106, CG12948, CG17271, FAM21, CG15120, Srp14, CG32112,
CG10376, CG13658, tRNA:Tyr-GTA-1-7, tmod, Rbp1-like, Sans, Cyp6v1, RhoGAP16F, SelT, CG7328, ctp, mesh, Gk1, Npc1a, Saysd1, FBgn0037010, CG7950, Mob2, CG13018, U2af50, CG4658, Arp53D, CG10338, CG3437, CG10194,
Atg17, CG11180, lncRNA:CR32636, didum, Acsf2, Ino80, sdk, FucTB, Rint1, SIDL, CtsL1, coro, Acf, CG42360, RhoGAP93B, Rpt2, pds5, alphaCOP, mldr, AP-1mu, Kal1, snoRNA:Or-CD11a, HP1b, CG7071, asRNA:CR43257,
FBgn0028336, asRNA:CR44996, or, Src64B, bbx, Baldspot, SCCRO4, Pex6, bun, Btk, asRNA:CR45908, Tcs5, CG4497, CG5846, Arl8, Idh3g, CG2126, CG32100, CG6204, CG34056, eRF1, CG16721, Fkbp14, CG17294, D19B,
CG10147, CG1946, Cyp6u1, Coq4, alc, CG11710, lncRNA:CR45321, CG9471, GAPcenA, Epg5, Rpn13, qtc, Adck1, RluA-1, Fem-1, CG10555, Ugt35C1, CG17221, CG13876, lncRNA:CR46204, Agps, CG6805, Nuak, yin, pre-mod(mdg4)-AD,
CG1907, cnir, Sfmbt, wmd, BtbVII, Gprk2, Ppt1, lncRNA:CR45808, sotv, Usp30, dl, pix, asRNA:CR45928, Gcn5, Vps60, CG5953, CG14777, FBgn0052226, Ugalt, Rfk, CG9004, Lpin, px, app, vig,
Plap, for, PGAP2, pins, CG32767, Son, CG5004, CG5746, MFS15, olf413, mlt, TppII, Men, Gdap2, Irk1, CG8188, HnRNP-K, Chd1, Rsbp15, Dp1, Ldh, Sk1, CG12868, CG32264, CG10413,
CG8372, corolla, CG7394, CG3552, Csl4, nudE, Sem1, Drat, Tsp42El, CG2065, CG13501, p38a, Trmt61, p115, Cip4, CG3961, CG10973, PIG-G, Atg2, CG9948, CG5645, CG13919, KLHL18, FBgn0037726, CstF64,
CkIalpha, CG7099, Lon, HP4, lncRNA:CR45212, fws
